# neurodevelopmental disorder with cerebellar atrophy and motor dysfunction

Organism: Mus musculus
Source: Alliance of Genome Resources disease annotations
Evidence codes: IEA electronic annotation

An autosomal recessive intellectual developmental disorder characterized by cerebellar atrophy and global developmental delay with cognitive impairment, speech delay, and prominent motor abnormalities including axial hypotonia, gait ataxia, and appendicular spasticity that has material basis in homozygous or compound heterozygous mutation in the GEMIN5 gene on chromosome 5q33.2.

Associated genes (1):
- Gemin5 (gem nuclear organelle associated protein 5): implicated via orthology, IEA based on GEMIN5 (Hsa), rig (Dme)

Identifier: DOID:0070443
Synonyms: GEMIN5-RELATED NEURODEVELOPMENTAL DISORDER; NEDCAM
Parent terms: is a autosomal recessive intellectual developmental disorder; is a primary cerebellar degeneration
